Organism: Homo sapiens
Source: Harmonizome dataset DisGeNET Gene-Disease Associations
Set type: disease
Association: gene-disease associations curated from genetic association studies
Measurement: genetic association by data aggregation from genome-wide association and other genetic association studies

Genes (56):
- SLCO6A1 (solute carrier organic anion transporter family member 6A1)
- MYD88 (MYD88 innate immune signal transduction adaptor)
- ADAMTS4 (ADAM metallopeptidase with thrombospondin type 1 motif 4)
- IL10 (interleukin 10)
- MSTN (myostatin)
- HLA-DRB1 (major histocompatibility complex, class II, DR beta 1)
- IFNA13 (interferon alpha 13)
- ABCC11 (ATP binding cassette subfamily C member 11)
- IL17A (interleukin 17A)
- HPGDS (hematopoietic prostaglandin D synthase)
- IFNB1 (interferon beta 1)
- MNAT1 (MNAT1 component of CDK activating kinase)
- HLA-DPB1 (major histocompatibility complex, class II, DP beta 1)
- WDR26 (WD repeat domain 26)
- ABCC8 (ATP binding cassette subfamily C member 8)
- GSTK1 (glutathione S-transferase kappa 1)
- ITGB2 (integrin subunit beta 2)
- HLA-DQA1 (major histocompatibility complex, class II, DQ alpha 1)
- ANXA1 (annexin A1)
- APOB (apolipoprotein B)
- PHB2 (prohibitin 2)
- UBXN2B (UBX domain protein 2B)
- ACAN (aggrecan)
- IL11 (interleukin 11)
- S100A8 (S100 calcium binding protein A8)
- CRP (C-reactive protein)
- CDCA5 (cell division cycle associated 5)
- CHP1 (calcineurin like EF-hand protein 1)
- TLR2 (toll like receptor 2)
- CAPG (capping actin protein, gelsolin like)
- CD28 (CD28 molecule)
- DYNC1H1 (dynein cytoplasmic 1 heavy chain 1)
- IFNA1 (interferon alpha 1)
- IL12A (interleukin 12A)
- GCHFR (GTP cyclohydrolase I feedback regulator)
- ITGAL (integrin subunit alpha L)
- IFNG (interferon gamma)
- NUP37 (nucleoporin 37)
- MAP2K1 (mitogen-activated protein kinase kinase 1)
- RBM45 (RNA binding motif protein 45)
- HSPA4 (heat shock protein family A (Hsp70) member 4)
- FCN2 (ficolin 2)
- RHOBTB2 (Rho related BTB domain containing 2)
- WDR11 (WD repeat domain 11)
- CD8B (CD8 subunit beta)
- CCNH (cyclin H)
- HNRNPD (heterogeneous nuclear ribonucleoprotein D)
- CXCL2 (C-X-C motif chemokine ligand 2)
- MMP10 (matrix metallopeptidase 10)
- ALOX5 (arachidonate 5-lipoxygenase)
- CD46 (CD46 molecule)
- CXCL8 (C-X-C motif chemokine ligand 8)
- DCTN3 (dynactin subunit 3)
- LOC105375355
- CDK5R1 (cyclin dependent kinase 5 regulatory subunit 1)
- ADAMTS3 (ADAM metallopeptidase with thrombospondin type 1 motif 3)

Gene set: Lyme Arthritis
Link: https://www.disgenet.org/browser/0/1/0/C0242381
